negative regulation of nitric-oxide synthase biosynthetic process (GO:0051771)
Rattus norvegicus, miEAA, GO Annotations mature

microRNAs (2):
- rno-miR-132-3p
- rno-miR-132-5p
